Organism: Homo sapiens
Source: Enrichr library BioPlex 2017
Set type: proteins that physically interact with the named protein or belong to its complex
Resource: http://bioplex.hms.harvard.edu/

Genes (20):
- CCNYL1 (cyclin Y like 1)
- DUSP21 (dual specificity phosphatase 21)
- ACAD9 (acyl-CoA dehydrogenase family member 9)
- SLC39A11 (solute carrier family 39 member 11)
- FRMD1 (FERM domain containing 1)
- ZSCAN12 (zinc finger and SCAN domain containing 12)
- PI4KA (phosphatidylinositol 4-kinase alpha)
- TBC1D22B (TBC1 domain family member 22B)
- THRA (thyroid hormone receptor alpha)
- CDK15 (cyclin dependent kinase 15)
- FCRL5 (Fc receptor like 5)
- TOX4 (TOX high mobility group box family member 4)
- NPPA (natriuretic peptide A)
- GPATCH2L (G-patch domain containing 2 like)
- FTH1 (ferritin heavy chain 1)
- ZFAND4 (zinc finger AN1-type containing 4)
- GMCL1 (germ cell-less 1, spermatogenesis associated)
- UGT1A10 (UDP glucuronosyltransferase family 1 member A10)
- PDE4DIP (phosphodiesterase 4D interacting protein)
- L2HGDH (L-2-hydroxyglutarate dehydrogenase)

Set: A2ML1
